Gene list: DYRK3 IDG kinase ARCHS4 coexpression
Species: Homo sapiens
Database: Enrichr library ARCHS4 IDG Coexp
Set type: genes whose expression correlates most with the named gene across public RNA-seq samples
Resource: http://amp.pharm.mssm.edu/archs4

Genes (299):
AARS1 ABCB10 ABCB10P4 ABL2 ABTB2 AC007318.5 AC090094.1 ACOD1 ADAM9 AEN AHSP AKT1S1 AMPD3 ANK1 ANXA5 AP1S1 ARF3 ARHGEF2 ASCL1 ATF3 ATG4A ATP13A3 BATF2 BCAR3 BCL2L1
BLVRB BMP2K BSG BTNL10P CAAP1 CALR CALU CANX CAVIN1 CCDC71L CCL3L3 CCRL2 CD274 CD40 CDC37 CDKN1A CHMP4BP1 CLCF1 CLIC4 CLTC COPA COPG1 CPED1 CPOX CR1L
CREG1 CSF3 CSNK2A3 CTC-756D1.1 CTD-2017C7.3 CTNNAL1 CTSL CTSZ CXCL2 CXCL3 DDB1 DDR2 DDX31 DDX49 DOT1L DRAM1 DUSP14 DUSP5 EHD1 EIF2AK1 EIF4G1 ELOBP4 ENTPD7 EPB42 EPG5
EPOP ERFE ERMAP ETF1 ETV3L EXT1 EXT2 FBXO30 FECH FFAR3 FHDC1 FNDC3B FNIP2 FOLR2 FPGS FRMD6 FTL GADD45A GALNT2 GARS1 GBE1 GEM GNG12 GPNMB GSX1
GTPBP2 GYPA H1-2 HASPIN HBBP1 HBG1 HBG2 HDGF HDLBP HEMGN HEXB HIF1A HK1 HLX HMBS HMGXB3 HSP90AB2P HSPA9 HYOU1 IARS1 ICAM1 IER3 IL10 IL15RA IL1RN
IL27 IL6 INHBA INSIG1 IPO7 IPO7P2 IRAK2 ITGA5 ITGAV ITGB1 KDELR2 KEL KIRREL1 KLHL21 KMO LACTB LAMC1 LAMP1 LMNA LOX LRRC59 MAFG MAGEC2 MAP2K3 MAPKAPK2
MET METRNL MICAL2 MICALL1 MMP14 MMP19 MPP1 MSANTD3 MSC MYH15 MYOF NATD1 NCR3LG1 NEU1 NEURL3 NFKB1 NFKB2 NIPAL4 NOM1 NOTCH2 NPC1 NT5E NUDT4 NUDT4B NUDT4P2
NUP153 NUP188 ODC1 OR51I1 OSBP2 PALM2AKAP2 PES1 PFKFB3 PI4K2A PIM1 PIM3 PIP5K1A PLAUR PNP POLR1A PRAME PTGS2 PTMAP5 PTPN1 PTX3 PVR PXDC1 QTRT2 RAB3IL1 RACGAP1
RANBP10 RASL11A RASSF8 RHAG RHEB RILP RNF19B RNF40 RP1-47A17.1 RP11-1281K21.1 RP11-350E12.5 RP3-437C15.1 SAGE1 SARS1 SDE2 SEC61A1 SERBP1P5 SERPINB2 SESN2 SF3A1 SHB SLAMF7 SLC1A5 SLC2A6 SLC30A1
SLC39A7 SLC43A3 SLC4A2 SLC6A9 SLC7A11 SND1 SNX18P7 SNX8 SNX9 SOCS3 SOD2 SPHK1 SPIRE1 SPSB1 SPTA1 SQSTM1 SSR3 SSR4P1 SSRP1 ST6GALNAC4 STK11 SUPT6H SURF4 TAL1 TBC1D22B
TBCEL TFDP1 TFPI2 TFRC TICAM1 TMCC2 TMED7-TICAM2 TMEM63B TMX2P1 TNF TNFRSF10B TNFSF9 TNIP1 TNIP3 TP53BP2 TPM4 TPRA1 TRAF1 TRAK2 TRIB3 TRIM10 TRIP10 TRMT61A TSLP TSPAN4
TSPO2 TUBB6 TXNRD1 UAP1 UBAP1 UBE2Z UBE3C UBQLN1 UBR4 ULBP2 USP12 VAT1 VCP VEGFC VEZF1 VIM XPO7 XPOT YBX1 YPEL4 ZC3H12A ZDHHC5 ZFP91 ZNF653
